Organism: Caenorhabditis elegans
Source: WormEnrichr library KEGG 2019
Set type: genes taking part in a curated pathway

Genes (34):
apy-1 B0001.4 C29F7.3 C47B2.2 cdd-1 cdd-2 ctps-1 dhod-1 dhp-1 dhp-2 dpyd-1 dtmk-1 dut-1 F19B6.1 F40F8.1 mig-23 ndk-1 ndx-4 ntfc-1 pnp-1 pyr-1 R05G6.5 rnr-1 rnr-2 T24C12.3
thk-1 tyms-1 uda-1 umps-1 upb-1 upp-1 Y10G11A.1 ZK563.7 ZK643.2

Set: Pyrimidine metabolism
